# CTCF SKINFIBROBLAST HG19

Organism: Homo sapiens
Source: ChEA3, ENCODE ChIP-seq library
Content: genes bound by the factor in one ENCODE ChIP-seq experiment

Putative targets (1813):
MAGEF1, FBLN1, ZC3H7B, ZNFX1, STYK1, DUSP4, TCHP, PAQR9, FUCA1, GMFB, GALNTL6, CLTC, NF2, CCZ1, NANP, MRPL12, CALB2, ZNF177, SLC25A13, BIRC3, NSMCE3, RPL36, HMOX1, ATP6V0E2, DECR1,
ARFGEF2, TICAM2, RAB14, TRIM13, CDS2, NECTIN3, ZSCAN12, FBXL9P, THBS1, ZFP3, SEC62, TMOD2, GRIA3, GTSE1, TUBGCP3, GNAL, NUDT22, TOX4, EMP2, FHIP2A, EIF3G, NFASC, NOP14, USPL1, TMEM135,
AMFR, CATSPER4, ABCB10, TMC5, CX3CL1, MIR4741, DENND5A, LRRC59, MOB3A, HS1BP3, FZD4, H4C4, AAMP, WFDC10A, MRPS17, TCTN3, CHST13, MAGOHB, POGK, FAM110B, ADAP1, FUS, TMEM215, TTLL7, ACTL8,
VGLL2, SNHG11, UBAP2, RADIL, MIR22HG, ULBP1, EIF2B3, ZNF746, STAM2, SLC48A1, IFT46, USP3, FOXK1, BNIP2, MANSC1, POLR2C, MDP1, MARCHF8, DOCK3, MS4A15, CDKN1C, TMEM242, DKK2, KLHL27, CNOT7,
PTPDC1, SDC1, CBR4, OSBPL6, FOXA3, SPTLC1, GNB1L, BTAF1, ARFIP1, UBE3D, PTAR1, PDCD11, ZNF114, RAD1, PTK2, PIK3IP1, RPL36A-HNRNPH2, TRAM1L1, EXOG, SLC35B4, TTYH2, ASCC3, PLA2G3, LMBR1L, LATS2,
ZNF148, OTUD4, MDFIC, MICALL1, NGLY1, OGFRL1, HNRNPD, EP300, COL8A1, MND1, BAK1, DPH6, NRG2, AKR1C8, LUZP1, TIPARP-AS1, EARS2, TPST1, RDX, FRMD4B, MYOF, FSTL5, ATP11C, CES3, CADM1,
NCOA5, FNDC1, ATG5, ADGRL2, YTHDC1, RMDN3, TSEN15, HSBP1L1, DNLZ, GBA1, CCDC83, RIOK2, ZNF197, DEF6, ABCD4, JAZF1, MTMR6, INTS9, MAN2A1, RARS1, FXR1, APBB1, OPA1, RAB11FIP2, COL6A4P1,
RPL22, COX11, DDHD2, POM121, NOM1, ERO1A, AKAP1, MAP3K15, PET117, SLC25A15, TMBIM1, RANBP2, FNIP2, UBAC2-AS1, EPRS1, PDS5B, PSMD8, DAB1, ATP1B3, KCTD18, TNFAIP3, ZBTB21, CNNM3, MAP3K13, RAPH1,
FBXO43, UFL1, KLHL7, DENND3, FAM151B, MMADHC, ANKIB1, RSRC1, SH3BGRL3, PXT1, SLC30A1, ACSL3, KIFAP3, SPOCK1, CHAC2, WDR5B, TAFA2, GNPDA2, GOLGA5, PTPN11, MAPK1IP1L, RRP8, MIR3610, KLHL24, UBE3A,
TMEM150C, PPM1J, CDYL2, IFT74, PPP3CA, C1RL, DCAF10, FGFBP2, SNRPD1, BBS9, SUSD4, TBCEL, CHEK2, CELF1, ZNRF2, TMOD4, RIGI, CPEB3, VPS37A, ZNF674, NGFR, CALM1, CDK20, SLC2A11, SCO1,
SCRN2, AP2B1, ZNF485, RWDD1, NEK7, MATN2, RAI14, COQ10B, FAM133B, PRNT, PRKCQ, SDCBP, ZNRF2P1, GUCY1B2, HSPH1, NDUFA7, RHOC, TMED3, SEMA6A, MYH7B, ANAPC7, ANKRD20A11P, FBXO7, TM2D3, ITPR1,
COX16, COL15A1, EEF1A2, NOCT, UACA, CDADC1, NAA20, SPATA7, KCNK5, TBX21, FAM78B, PSTK, SMCHD1, TTPAL, KRI1, UNC5CL, CTPS1, ATRN, PRDM4, KAT2B, SPAST, MYO18A, RPGRIP1L, FASTKD3, MLLT11,
MTARC1, BYSL, ZNF785, PLPP6, MOXD1, EHD2, CAMK4, MED20, ZNF212, CAMK2D, MYLK, PBLD, ADAM17, ESF1, NSUN5P2, KLHDC2, ELMOD1, MDGA1, LRRC8C, TRAPPC4, HPD, RSPH3, ORMDL1, ANKRD30B, HYCC2,
ARSG, CLU, JDP2, SNCAIP, SLC39A6, PRDX3, ZNF10, PRCP, GSTZ1, KCNC1, LIN7B, YTHDC2, PI4K2B, ATN1, CDKN2B-AS1, ZC3H13, NFKBIL1, TMED8, CFAP58, FMNL2, OSGEPL1, USP8, ACCS, PCDHGA11, DNAH7,
ACP2, STEAP1, INPP5F, PCDHB8, SLC30A5, ACTA2, UFM1, COL6A2, ARHGEF37, REEP5, STIM2, TMX4, OSBPL1A, POLR1F, RNF144A, WDFY3-AS2, PPIF, HIC1, STX18-AS1, TTC4, ARHGAP29, PTGFR, NHEJ1, ARL8B, PTPN13,
FADS1, IBA57, QDPR, TMEM184A, SLC6A17, SLC25A4, DCP1B, GYG1, GCHFR, BCAS4, ARIH1, TPK1, TNS3, WDFY2, PINK1, PRPF18, ALX4, PCDHGA2, MFAP3, KRTCAP2, RP9P, HMGN3, CIBAR1-DT, POLR3B, FZD8,
ZNF398, HTR7, B3GALNT1, TBC1D10B, TAB1, RSAD1, MALL, PCID2, NDUFA8, POLR3A, STAG1, PRDX5, TTC33, MOB1B, ARL2BP, SATB1, OXSM, IGF2-AS, GJC3, CGGBP1, PDRG1, TRMT2A, NMUR1, FAM50B, RWDD4,
CBLC, PTGER1, MCFD2, IRAK2, GUK1, MIS18BP1, ZC2HC1A, ZNF548, TMC7, HTT-AS, LRRC71, TOMM7, UBL7, TNIK, SOAT1, PKN2, GPR63, ZNF649, ATG7, ALG10, CCNT2, WHAMMP3, CENPBD1P, TYSND1, NDUFA5,
FRMD5, DYNC2I1, NDUFAF4, TRIM52, DUT, NOL7, CYB561D1, USP2, GRWD1, PIGL, TTC14, UBA6-DT, PCM1, CCND1, BCAR3, NUDT4, FNTB, HERC5, FBXO34, BPGM, DPP6, IER2, FAM66A, FBXO4, CREG2,
KY, NOL9, ADAM32, TSSK3, ALKBH5, RNF216P1, LRRC4C, NDUFB7, PCDH15, MELTF-AS1, CREB1, MIMS1, ARCN1, HERPUD2, MIEN1, BRD9, GRM1, NSMAF, SYTL2, TNFSF8, RSPO2, CPNE4, GGA2, EP400, AK5,
BNIP1, THUMPD3, SRFBP1, FBXL7, ZNF425, AANAT, JAK2, NUP107, DHX40, GPATCH2, ZNF354B, TLCD1, NT5DC3, ARL2-SNX15, SLC7A6, ALG13, MIPEP, TAF7, ADAMTS19, PWP1, CSNK1G2, HMGN4, CCNJ, NSMCE1, TWSG1,
MTFMT, CRLF3, HNRNPUL1, TMEFF2, CSTF3, HEBP2, CCBE1, TMEM164, ZNF180, EIF2B4, ICE2, DCTN5, ADGRF3, RTTN, NMT2, SYNRG, PCDHB18P, PEG10, PKP4, WARS2, LSM11, SPPL3, TRIP4, GGNBP1, FAM66C,
POLR2J2, GLG1, MPPED2, GMCL1, WDHD1, EFHD1, PCDHA4, ZW10, MICAL3, CENPV, ATOX1, REV3L, PSD3, TTPA, SLC25A48, NEDD4, RPL22L1, CALCRL, RBM7, EFCAB7, PDK3, ZNF593, RSL24D1, IRF1, CETN4P,
H4C12, SGCE, CHD9, PF4, SRGAP1, ACSL1, GADL1, MMAA, AIG1, IRF9, MYO10, API5, IL6R, RUBCN, TRIAP1, SNRNP40, CGB1, DPEP3, MCM3AP-AS1, ADAM19, PPAT, DEF8, MMP17, UBR7, DYNLT2B,
VPS25, ITGAV, CTAGE1, RHOT2, TRAF3IP2-AS1, PHC3, SOCS5, CNIH1, ANKRD2, FAM171A2, TGOLN2, SNX19, CASP7, SLC16A14, FOXN3, TRNT1, TRAF4, MAX, AAGAB, SPART-AS1, HYKK, ATAD2B, HNRNPK, GFRA1, RANBP9,
CCDC180, ZCCHC14, TRIM61, KLHDC9, SERAC1, CEP350, GALNT14, SKA1, CCDC74B, HGF, PAX9, PHOSPHO2, TMEM100, NT5DC1, ZNF83, RMDN1, SOWAHB, NRF1, ZNF281, ADAMTSL5, SRF, CTR9, LPIN3, SLC17A9, COBLL1,
LAMA2, SUPV3L1, PPM1K, RPL39L, EFHD2, PRAME, TTC5, ANKRD6, NETO2, NAE1, AAAS, SLC25A22, ZSCAN25, CPSF2, FAM66B, MAU2, SCG3, FZD3, ADPRS, SLC26A6, TSC2, MRPL30, AQR, ZNF202, TRAPPC3,
RGS7BP, DNM1, PARP9, IFI35, LIX1, JADE1, XRN2, RCC2, SPP1, MOCS2, GLTP, NEFL, CAB39, ARHGDIA, ABHD3, P4HTM, CCZ1B, CBS, ARG2, CLYBL, AHI1, ERMP1, GGACT, SEPTIN7, GAPVD1,
HEMK2, FAM131B, LPIN1, SLC25A6, TOMM22, ABCA17P, RBM48, MKRN2, ANAPC4, PAIP1, MRPL19, GAD2, ANKS6, UTP25, CSDE1, CEP120, C1QL2, EMC3, RNF138P1, HDAC2, KANSL3, KCNIP4, GEMIN5, NCOR1, POLR2J,
COA5, ACAD10, FASTKD5, FLRT3, PLCL1, CLINT1, FYN, SFRP4, SEC23A, BASP1, SPRY4, FABP5, EIF2B1, SAAL1, SLC46A2, NR4A3, KIF9, WLS, MIR2277, CIB2, PTPRE, YEATS4, MIR3939, NKIRAS1, DPYSL3,
PALM3, ADCYAP1, CRLS1, SAE1, PANX3, GAB1, DACT1, TP53I11, BMP6, FLOT2, ANKRD31, MIR4683, RAB30, PYROXD1, VRK2, GREB1L, ATG16L1, COXFA4L2, JADE2, ZNF503, ABR, TSLIG3C, SEPTIN2, TINF2, NOC4L,
INO80D, ZBTB33, LSG1, IGBP1, GATAD1, DUSP12, HARS1, NDNF, RAD21-AS1, ECI2, TBPL1, SNAI1, NDST3, NLE1, NUDT21, HACE1, PRDX6, TRPT1, POFUT1, COL12A1, DFFB, BHLHE41, AGFG1, FERMT2, RBM47,
PIGW, ZNF862, SF3A3, VSTM4, FAM225A, TRAM1, SETDB1, NCOA4, KITLG, PPP1CB, GCA, FGD6, CALHM5, FOXO1, ADSS2, CT45A5, RNF146, PDSS2, ITGA6, PARS2, ZDHHC2, METTL2A, ZKSCAN8, DRC1, COG8,
RERG, SLC35F5, ZSCAN23, SRBD1, HNRNPU, RALGAPA1, VPS8, PSMD5, MYH10, PPP1R9A, AKAP7, UQCRH, GATC, CCDC7, BOLA3, MRPL23, GALNT10, APCDD1, SYT14, SLC49A4, ALKBH3, PCLO, MBNL3, REEP3, LRRC20,
MRPL38, LRRTM3, BOLA3-DT, ENDOG, CIRSR, IFT38, RINT1, ABCC10, YME1L1, CCDC13, RASGRF2, HECTD2, MNAT1, OTUD1, KCNJ5, TRPC4AP, FLI1, RNF152, SIRT1, MLH3, RETREG2, ABO, TCTN1, DDX42, SLC7A14,
PAQR3, MIR1247, SORT1, AARS2, TXNRD3, ZNF391, PAK6, SPECC1L, SLC36A1, SGMS1, NIPSNAP2, EIF4EBP3, PPA2, TIMCC, STX16, SEMA3C, MICAL1, SOS1, GPCPD1, ULK2, TMEM255B, PCMT1, STK17A, MIR130A, NSUN6,
HPS1, RAD50, ADD2, CSTF2, ZNF691, BRD3OS, ATL1, CHSY3, ITPRID2, ZNF783, SUMF1, H1-1, CASP3, BLM, ENTPD4, HSDL2, SLC35F4, ARHGAP10, COTL1, OSBPL3, TMEM41A, MOK, PLCXD2, CNOT2, ATP6V0B,
KIAA1191, UBOX5, NDST2, RAD51D, CDK17, FCHO2, SLC25A40, CCDC69, CATSPERD, ASAH2B, BLTP3A, SPECC1, MORN4, STIP1, PRICKLE2, AMIGO3, ADGRG6, ARPC3, YWHAH, PDLIM1, SLAIN2, PINX1, ACBD6, DCP1A, UQCC1,
SORL1, MEST, RWDD3, SNX10, USP30, GALNT12, GLOD4, PRUNE2, ANKRD18DP, BAHD1, FRG1, ERMN, AFF1, TMOD3, MRPL45, IFT56, PIK3R1, TTC32, GRAMD1C, POLR2J3, MBTPS2, NFS1, PLS1, PCDHB13, LANCL2,
KCNJ11, PRR16, SREK1IP1, RAB15, ERO1B, LRRK2, AGPS, REL, PCP4, H3P6, GPAM, TMCO6, BTG1, PARP1, STX18, TIPRL, FGF9, EIF3C, LPAR1, MINDY3, ZNF285, GPRC5B, AQP11, MAST1, TAF1C,
TUBB2A, CFL1P1, SHF, GOLM1, SNX3, STRBP, CCN1, OCRL, WNT9B, RERE, CDK5RAP1, TMEM39A, SPIRE1, MED12L, YARS2, SCAMP1, RCAN2, CREB3L4, WSCD2, SETMAR, KDM3B, BATF2, HAUS6, SGK1, PAK1,
CAB39L, GPR160, MYL12B, ABCB9, RHOT1, SLC38A6, MED26, CCDC149, MBD2, CREBBP, EEF1AKMT2, ATP5ME, CLUHP3, TUT4, TMEM219, CLASP2, RFC1, MIR718, C2CD4A, MREG, MYO9A, ZDHHC6, ZNF786, ABHD10, PDS5A,
PRDM1, CDC42BPG, WDR41, LRIF1, ITGB3BP, CCDC117, ANO6, LAMA1, CCDC88A, PODNL1, TOR2A, GRIK4, SLC5A3, PNPLA4, ZNF781, SCRN3, ADGRA3, CLDN11, SLC35A3, GTF2IRD2, RAB39B, SRRM3, SAMD14, PIGY, ZDHHC7,
PCDHB5, DPY19L1, PCCB, DDOST, PDCL3, F2R, ABI3BP, HSD17B6, SLC6A15, FSCN1, AXIN1, NPR1, SUPT3H, KL, RAB12, CHN1, IL6ST, APCS, PLEKHJ1, CLNS1A, FAABTP, TMEM51, ZNF804A, PRPSAP2, NIP7,
NOXA1, DDX51, CREBZF, MTF2, ABCB7, PKN3, ZNF268, SLC44A3, ZNF555, AKAP13, CCNK, SNORA17A, QKI, NBN, RNF220, RPF2, RTN1, S100PBP, C1S, COIL, TPTE2P1, GPR101, FTSJ3, TXNRD1, VWA1,
GJA3, ZNF767P, H2AC13, LAMB2, ZC3H10, MTERF4, CPAP, TNS1, ST6GALNAC5, TMEM18, RALYL, ERLIN1, CTNND2, IQCH, TOR1AIP1, PPIP5K1, UQCRC1, NFKB1, RSPH1, LXN, AHCY, TBPL2, POPDC1, ATP1B1, MEAF6,
RAB3IP, KIF16B, TUBGCP5, INSYN2B, DCAF17, SVIL, FBXO46, AP1AR, RPS6KA6, NCKIPSD, ALG6, SIRT4, FASN, KYAT1, MRPS15, CHMP6, CUX1, TMEM150A, TAF5, RBPJ, THUMPD1, RIMS1, RAPGEF3, STX11, PRDX4,
SLC25A36, ZNF12, NAA16, SUGT1P3, NCOA3, PTBP2, NCEH1, GRIN2C, H4C3, EZR, GPR176, ECHDC2, RASGRP1, MRPS18C, MTHFS, NUDT4B, CRACR2A, STEAP1B, PPM1F, FRA10AC1, UBE2Z, MOB3B, ZDHHC13, CATSPERT, LINC00240,
GPR39, DET1, MTHFD1L, RPS15, DPP8, GPR161, JMY, EIF4B, CEP95, ACKR3, SGSM3, FAM53B, ZC3H7A, CFAP251, HMGXB3, SAMD11, UNC13B, NRARP, DCAF5, DTWD1, CHD2, RNF150, CYRIB, SMARCD1, LANCL1,
ASB8, NPDC1, RNF217-AS1, FOSL2, SNPH, TEN1-CDK3, ENOSF1, DLEU1, ADAM22, SSRP1, DUS2, RAB11A, KLHDC1, SS18, B4GALNT1, IQCB1, ACOT13, ERCC5, PCDHGA12, MRM3, EPN2, PRORSD1P, HS3ST3B1, ZFAS1, AOX1,
UCHL5, FANCL, RAB24, PRSS48, SFR1, ELAVL4, TEX22, NDUFA12, GUSBP4, ZNF282, STXBP3, MAP3K20, IER3IP1, NLRX1, COG6, ANKRD46, IFT70A, RRP1, EIF1B-AS1, HTR1E, UBR3, VDAC3, CASK, GTF3C3, COPS4,
CEP83, TGFBI, DCUN1D5, JMJD1C, ABHD12, BORCS5, COX18, PUS7L, PARP14, CAV1, KIF9-AS1, RBBP6, ZSWIM7, CAD, FMN2, WIF1, GTF2IRD2B, NCKAP1, EIF1B, GEMIN7, MRPL58, ZNF554, FBXO6, TEN1, ZNHIT1,
SLC25A38, DNMT3A, DMAP1, FIBP, MMP10, DDX60, RNF216, FUT4, RPRD1A, LGR5, TET2, CFAP263, MIF4GD, SLC35G2, PDHA2, FAM161B, NDUFS4, RAB21, HSPA2, SCO2, RHBDD2, CCDC74A, ANK3, PEAK1, BEND3,
RPP14, RGPD8, HOMER1, BAG2, VCPKMT, COQ10A, SOCS4, TMEM167B, POLR2H, ZRANB2, AASDH, STK39, SULF2, CCDC6, FAM162A, WWC2, PKD2L2, MIRLET7I, RIOX2, VAMP1, MRPL40, KAT5, EIF4E2, IMPDH2, ISM1,
ARL2, MRPL44, UQCRQ, NUMB, ABLIM3, CDKN3, ZNF589, RFESD, DDX46, RNF6, FAF1, REXO2, TUBBP5, NR2C1, PIGG, GSTP1, ZBBX, RBBP8, TPD52L1, MXRA5, SLC9A5, SCRIB, MRPS2, TMEM131L, DYRK3,
STX16-NPEPL1, GSTM1, N4BP2, PEX12, CLOCK, SCAF8, APBB1IP, VPS4A, NFE2, ZNF341, HEATR5A, PPP1R37, LRRC36, ENPP4, RPL26L1, OAF, MAP4K5, RRS1, MTHFSD, DAB2, CUL2, PCDHGB4, KCTD12, NAPB, ALG5,
HIBCH, PALB2, SRSF4, SOX13, SEC24D, GTPBP10, ACTR3B, CD82, TUBB6, TMEM106C, PCDHB10, SLC27A2, TYW3, VAT1L, SIX1, ARL4A, DDX47, HM13, H4C11, SLC16A9, GXYLT1, SLC38A4, KDM8, ZNF883, SYCE3,
UBAC1, ENDOD1, SLC22A17, PMPCB, KANSL2, ZNF461, MIR31HG, ZNF326, SOCS2, ZNF462, POLE2, GSTT1, OTUD3, EIF2D, TMEM68, GALNT4, SMNDC1, RFXAP, LCORL, LRRC15, NUDT17, CPNE2, RPL11, OR2M1P, FAM3C,
UNC50, SHTN1, LIMA1, SLC50A1, FCSK, SDC2, NBL1, WDR18, AMZ2P1, AP4E1, HOMER3, YKT6, SLC2A10, ATG16L2, AADAT, BACH2, ITPK1, KIF5A, CDH11, ALCAM, NTHL1, KIAA0232, UBXN2B, NEK1, PPP6C,
DENND10, GPSM2, ERI1, EDAR, SNRPB2, LUC7L, APOL1, ERBB3, PCDHB2, ANXA2P2, RABGGTA, ADCYAP1R1, PTPN4, GNPDA1, EIF2AK1, SH3RF1, OSTM1, HDDC3, BMP2K, ST8SIA6, ZNF770, KLHL18, GYS1, FTO, NUBPL,
INTS6L, ELOVL7, ZNF607, PIR, RNF24, PLEKHA8P1, C1QL4, PDZD9, VCF1, INTS12, CDR2L, ZDHHC21, GINS3, EML5, ZNF638, ALOXE3, SYNGR1, ITSN1, NUP54, NEK5, SASS6, UTP15, RAB6A, SLC19A2, PCNX1,
ZNF219, FAM8A1, DCBLD2, TMEM44, BTC, RUFY4, NABP2, VWA8, H3-3A, TLR10, ATP6V1G2, PTPRM, BCRP2, CEP57L1, SPRYD4, FITM2, MNMIP1, TSC22D2, AUTS2, ILK, NECAP2, ITGA1, ZNF133, COX8C, GSTCD,
AGAP2-AS1, SBDS, APBA3, JPX, HES6, FAM43A, ITGB3, RSBN1L, H4C13, TSPAN6, PENK, WDFY3, TDRD12, CRBN, DHRS7, SLC16A1, TOMM5, SLC37A2, NEMF, DCTN1, RSF1, IKBIP, ANTKMT, TBC1D19, FOXN2,
MIR3188, NBEA, ALKBH2, DUSP11, POMT2, VCPIP1, MIR22, ARHGAP40, TK1, CBLN2, OMA1, COMTD1, CCT2, TSEN54, ALDH7A1, ANO3, SYN3, CDC42SE1, YPEL2, DOCK4, F5, PARL, PTBP3, B3GLCT, NHLRC1,
GLUD2, RPL5, TTLL4, DDX50, ZCCHC4, PRPF40B, POLDIP3, CGB2, DNM3OS, DDX55, DYNLL1, RAD21L1, GIGYF2, HABP4, HTR7P1, RFX3, TBX3, GOT2, RHBDD1, METTL9, GRIA1, DTD1, PELI2, BRF2, PARD6A,
LRRC8A, MIR1281, KRT20, IFFO1, METTL2B, NDUFB11, GTPBP4, NSMCE4A, ZNF22, WDFY1, DDX6, PTP4A2, HIVEP2, FAM13B, TMSB4X, ZC3H12D, NUP43, PCDHGB7, ARF6, COX19, TTYH1, PTPRK, RPL36A, MTRR, NMNAT1,
MRPL1, NPPC, MRS2, TMED1, CLGN, ULK3, STXBP4, XYLB, LRRC40, DHRS4L1, CLDN1, MIR330, RPS20, MOCS1, CDCA7, PEX3, ERN1, DENND10P1, SMTNL2, TMTC2, ATP6V1A, LARP4, ASF1A, NR6A1, MSRB2,
DNAJC11, PAIP2, DOP1A, HINT1, ROR1, RGS9, SAR1B, SLC25A51, GLIS3, ESD, CYP2U1, SLC19A1, PHKB, PREX2, N4BP1, PHAX, CTNNA2, CYP2R1, ZNF814, PRTFDC1, RPS4X, FAM114A2, DGAT2, ZNF697, DCLRE1B,
CDCA8, TBX1, DENND6B, TRMT5, CCDC77, R3HCC1, ARF4, RASAL2, SNORD124, PDE4A, ELP3, PURPL, BICRA, TOMM6, KDM1A, SYNE2, RPL23AP82, MIR100HG, ROMO1, GTF2H5, SNAI3-AS1, RPP40, GRK4, MIOS, ANXA7,
TXNL1, UTP23, MYCBP, VPS36, SLX9, TMEM179B, CALCOCO2, TMEM128, YDJC, BICC1, ATF6, PPME1, PCGF6, NDUFV1, FAM131C, BIRC2, TATDN3, ASNS, ZNF140, SLC35B1, FAM124A, UQCRFS1, EBLN3P, FAM66E, MOB2,
NRTN, SLC25A5-AS1, SNRPF, MDM2, GEM, MRPL45P2, TPPP3, TSFM, MYO19, CNOT10, FAN1, NFKBIA, NMU, GOSR1, MAN1A1, TSLIG3B, RNF2, TOMM20L, PROSER1, H1-4, GTF2H3, EOMES, SLC25A3, BCAT2, SLC14A2,
GPBP1, TUBE1, PDE5A, IFI27L2, PSMC3IP, SRSF11, HLCS, TRAPPC5, ZNF280C, ODAD3, DRC2, MUS81, CT62, DYNC1I1, ARID1B, DUS4L, ZC3H14, ZNHIT3, SELL, VPS37D, GDPD1, STK17B, MTMR9, ANKRA2, SYPL1,
FAM76A, MTCH2, SMCP, MCIDAS, LINC00467, PGBD1, KCTD17, CHD1L, BNC2, WNK1, WASHC4, COPS7B, FAM199X
